L-kynurenine:glyoxylate transaminase activity
Canis lupus familiaris, Gene Ontology annotations

Catalysis of the reaction: L-kynurenine + glyoxylate = 4-(2-aminophenyl)-2,4-dioxobutanoate + glycine.

Identifier: GO:0047315
Synonyms: kynurenine-glyoxylate aminotransferase activity; kynurenine-glyoxylate transaminase activity
Parent terms: is a transaminase activity
Aspect: molecular function
Evidence codes: IEA electronic annotation

Genes annotated directly (2):
- AADAT (aminoadipate aminotransferase): enables, IEA
- KYAT3 (kynurenine aminotransferase 3): enables, IEA
